Kinase: EPHA3 (EPH receptor A3)
Species: Homo sapiens
Database: PTMsigDB
Category: kinase substrate sites from in vitro kinase-to-phosphosite screens

Substrates and sites (134):
- HSPA8 (heat shock protein family A (Hsp70) member 8): Y431
- PMM2 (phosphomannomutase 2): Y64; Y66
- HNRNPM (heterogeneous nuclear ribonucleoprotein M): Y64
- ACBD3 (acyl-CoA binding domain containing 3): Y492
- RBCK1 (RANBP2-type and C3HC4-type zinc finger containing 1): Y220
- RAB1B (RAB1B, member RAS oncogene family): Y5
- LDHA (lactate dehydrogenase A): Y10
- EPHB3 (EPH receptor B3): Y608; Y614
- FLNA (filamin A): Y1308
- PABPC1 (poly(A) binding protein cytoplasmic 1): Y291; Y297
- HTATSF1 (HIV-1 Tat specific factor 1): Y650
- DYNC1LI2 (dynein cytoplasmic 1 light intermediate chain 2): Y107
- MATR3 (matrin 3): Y250
- DBN1 (drebrin 1): Y163
- SUGT1 (SGT1 assembly cochaperone of MIS12 kinetochore complex): Y251
- YRDC (yrdC N6-threonylcarbamoyltransferase domain containing): Y278
- HNRNPA3 (heterogeneous nuclear ribonucleoprotein A3): Y338
- SPTAN1 (spectrin alpha, non-erythrocytic 1): Y2442
- FLNB (filamin B): Y1407
- SPTBN1 (spectrin beta, non-erythrocytic 1): Y493
- PGRMC1 (progesterone receptor membrane component 1): Y180
- MTPN (myotrophin): Y21
- SPTLC2 (serine palmitoyltransferase long chain base subunit 2): Y557
- FH (fumarate hydratase): Y448
- HDLBP (high density lipoprotein binding protein): Y358; Y40
- CLASP2 (cytoplasmic linker associated protein 2): Y1022
- DYNC1LI1 (dynein cytoplasmic 1 light intermediate chain 1): Y197
- CDK6 (cyclin dependent kinase 6): Y24
- CHERP (calcium homeostasis endoplasmic reticulum protein): Y903
- NUP62 (nucleoporin 62): Y422
- PPIP5K1 (diphosphoinositol pentakisphosphate kinase 1): Y267
- DDR2 (discoidin domain receptor tyrosine kinase 2): Y481
- PM20D2 (peptidase M20 domain containing 2): Y314
- PRKDC (protein kinase, DNA-activated, catalytic subunit): Y4046
- EPHB4 (EPH receptor B4): Y590; Y596
- TXNL4B (thioredoxin like 4B): Y146
- SH2D4A (SH2 domain containing 4A): Y131
- EIF5A (eukaryotic translation initiation factor 5A): Y69
- PPP5C (protein phosphatase 5 catalytic subunit): Y313
- MSH2 (mutS homolog 2): Y172
- PABPC4 (poly(A) binding protein cytoplasmic 4): Y297
- UFD1 (ubiquitin recognition factor in ER associated degradation 1): Y261
- HNRNPK (heterogeneous nuclear ribonucleoprotein K): Y356
- FDFT1 (farnesyl-diphosphate farnesyltransferase 1): Y177
- MIER1 (MIER1 transcriptional regulator): Y195
- GSR (glutathione-disulfide reductase): Y289
- INPPL1 (inositol polyphosphate phosphatase like 1): Y190; Y1135
- SSRP1 (structure specific recognition protein 1): Y441
- PSMC1 (proteasome 26S subunit, ATPase 1): Y439
- FMNL1 (formin like 1): Y1057
- STK4 (serine/threonine kinase 4): Y433
- RFC2 (replication factor C subunit 2): Y34
- HBS1L (HBS1 like translational GTPase): Y58
- TXNRD1 (thioredoxin reductase 1): Y277; Y163
- ACO2 (aconitase 2): Y42; Y45
- DSTN (destrin, actin depolymerizing factor): Y82; Y85
- P0DN76: Y4
- MOV10 (Mov10 RNA helicase): Y980
- FASN (fatty acid synthase): Y2454
- BLMH (bleomycin hydrolase): Y284
- ADA (adenosine deaminase): Y249
- CDC5L (cell division cycle 5 like): Y511; Y459
- POLR2B (RNA polymerase II subunit B): Y845
- SHMT2 (serine hydroxymethyltransferase 2): Y207
- Q9UN81: Y52
- COPA (coat protein complex I subunit alpha): Y579
- EIF3L (eukaryotic translation initiation factor 3 subunit L): Y36
- LPP (LIM domain containing preferred translocation partner in lipoma): Y296; Y297
- COPB2 (coat protein complex I subunit beta 2): Y765
- USP9X (ubiquitin specific peptidase 9 X-linked): Y2556
- SMG9 (SMG9 nonsense mediated mRNA decay factor): Y147
- ATIC (5-aminoimidazole-4-carboxamide ribonucleotide formyltransferase/IMP cyclohydrolase): Y289; Y292
- SLC39A10 (solute carrier family 39 member 10): Y596
- CDC123 (cell division cycle 123): Y301
- DNAJC21 (DnaJ heat shock protein family (Hsp40) member C21): Y81
- ADSL (adenylosuccinate lyase): Y21
- CCT5 (chaperonin containing TCP1 subunit 5): Y274
- GIT1 (GIT ArfGAP 1): Y383
- CAP1 (cyclase associated actin cytoskeleton regulatory protein 1): Y43
- MOB1B (MOB kinase activator 1B): Y26
- GYG1 (glycogenin 1): Y315
- PNP (purine nucleoside phosphorylase): Y249
- BCAR1 (BCAR1 scaffold protein, Cas family member): Y433
- RAB7A (RAB7A, member RAS oncogene family): Y183
- KATNB1 (katanin regulatory subunit B1): Y382
- EMD (emerin): Y94; Y95
- HNRNPR (heterogeneous nuclear ribonucleoprotein R): Y431
- RPL27 (ribosomal protein L27): Y49
- ARHGEF10 (Rho guanine nucleotide exchange factor 10): Y1244
- AIP (AHR interacting HSP90 co-chaperone): Y203
- CSNK2A2 (casein kinase 2 alpha 2): Y13
- OXCT1 (3-oxoacid CoA-transferase 1): Y43
- NMT1 (N-myristoyltransferase 1): Y37
- RNF113A (ring finger protein 113A): Y249
- ACTN1 (actinin alpha 1): Y4; Y12
- PGM1 (phosphoglucomutase 1): Y353
- HNRNPLL (heterogeneous nuclear ribonucleoprotein L like): Y34
- DIDO1 (death inducer-obliterator 1): Y1700
- MSN (moesin): Y116
- GOT1 (glutamic-oxaloacetic transaminase 1): Y243
- SPART (spartin): Y628
- PTPN12 (protein tyrosine phosphatase non-receptor type 12): Y301
- USO1 (USO1 vesicle transport factor): Y655
- GBE1 (1,4-alpha-glucan branching enzyme 1): Y173; Y200
- GARS1 (glycyl-tRNA synthetase 1): Y453
- CTNND1 (catenin delta 1): Y257; Y217; Y221; Y865
- SF3B2 (splicing factor 3b subunit 2): Y371
- RPL30 (ribosomal protein L30): Y74
- UPF1 (UPF1 RNA helicase and ATPase): Y947
- SND1 (staphylococcal nuclease and tudor domain containing 1): Y109
- RRM1 (ribonucleotide reductase catalytic subunit M1): Y232
- ARHGAP12 (Rho GTPase activating protein 12): Y63
- CALU (calumenin): Y275
- EIF4A3 (eukaryotic translation initiation factor 4A3): Y155
- IPO8 (importin 8): Y598
- PSMB4 (proteasome 20S subunit beta 4): Y102
- OCIAD1 (OCIA domain containing 1): Y199
- RPL7 (ribosomal protein L7): Y82
- PSMD9 (proteasome 26S subunit, non-ATPase 9): Y41
- RHOA (ras homolog family member A): Y34
- PCYOX1 (prenylcysteine oxidase 1): Y421
- AMPD2 (adenosine monophosphate deaminase 2): Y116
- RBM3 (RNA binding motif protein 3): Y118; Y127
- ATG2B (autophagy related 2B): Y264
- PSMB5 (proteasome 20S subunit beta 5): Y125; Y133
- RIPK1 (receptor interacting serine/threonine kinase 1): Y341
- NAXE (NAD(P)HX epimerase): Y152
- CLTC (clathrin heavy chain): Y1477
- PRKCD (protein kinase C delta): Y630
- TBL1XR1 (TBL1X/Y related 1): Y446
- VARS1 (valyl-tRNA synthetase 1): Y280
- E9PLY5: Y23
- SF3A3 (splicing factor 3a subunit 3): Y479
- EPHA3 (EPH receptor A3): Y937; Y596; Y602
